Organism: Caenorhabditis elegans
Source: Gene Ontology annotations
Aspect: biological process
Evidence codes: IEA electronic annotation

Genes annotated directly: involved in, IEA (4):
- ilys-5 (lysozyme)
- lys-10 (LYSozyme)
- lys-4 (LYSozyme)
- lys-6 (LYSozyme)

GO term: cytolysis
The rupture of cell membranes and the loss of cytoplasm.
Identifier: GO:0019835
Parent terms: is a cellular process
